Gene set: Positive Regulation of Cell Communication (GO:0010647)
Species: Homo sapiens
Database: Enrichr library GO Biological Process 2026
Set type: genes annotated to a Gene Ontology biological process
Resource: http://www.geneontology.org/

Genes (29):
- EDN3 (endothelin 3)
- LGI1 (leucine rich glioma inactivated 1)
- SOX11 (SRY-box transcription factor 11)
- KISS1R (KISS1 receptor)
- CLSTN3 (calsyntenin 3)
- CD80 (CD80 molecule)
- SYT1 (synaptotagmin 1)
- KCTD13 (potassium channel tetramerization domain containing 13)
- CARTPT (CART prepropeptide)
- ADAM22 (ADAM metallopeptidase domain 22)
- CDKN2AIP (CDKN2A interacting protein)
- ADIPOQ (adiponectin, C1Q and collagen domain containing)
- NMB (neuromedin B)
- ADAM23 (ADAM metallopeptidase domain 23)
- PTPN23 (protein tyrosine phosphatase non-receptor type 23)
- ANK3 (ankyrin 3)
- CLSTN2 (calsyntenin 2)
- SORCS3 (sortilin related VPS10 domain containing receptor 3)
- ILK (integrin linked kinase)
- CLSTN1 (calsyntenin 1)
- HCRT (hypocretin neuropeptide precursor)
- HOMER1 (homer scaffold protein 1)
- WLS (Wnt ligand secretion mediator)
- EDN1 (endothelin 1)
- DLG4 (discs large MAGUK scaffold protein 4)
- TNF (tumor necrosis factor)
- GRIK2 (glutamate ionotropic receptor kainate type subunit 2)
- GATA3 (GATA binding protein 3)
- NMU (neuromedin U)
